# hepatic vein

Organism: Mus musculus
Source: Alliance of Genome Resources curated wild-type expression
Aspect: anatomical structure

Genes expressed here (7):
- Adamts1 (ADAM metallopeptidase with thrombospondin type 1 motif 1): (TS26, RNA in situ) PMID:12049787
- Tie1 (tyrosine kinase with immunoglobulin-like and EGF-like domains 1): (TS20, RNA in situ) PMID:1384789
- Cd2ap (CD2-associated protein): (TS28, immunohistochemistry) PMID:18177421
- Cd200 (CD200 molecule): (TS28, immunohistochemistry) PMID:37649114
- Vegfd (vascular endothelial growth factor D): (TS25, RNA in situ) PMID:9622638
- Procr (protein C receptor, endothelial): (TS28, immunohistochemistry) PMID:12195698
- Bst1 (bone marrow stromal cell antigen 1): (TS28, immunohistochemistry) PMID:37649114

Identifier: EMAPA:19221
Parent terms: is a vein
